Organism: Mus musculus (genes given as human orthologs)
Source: Harmonizome dataset MPO Gene-Phenotype Associations
Set type: phenotype
Association: gene-phenotype associations from phenotyping studies of knockout mice
Measurement: association by various assays depending on phenotype

Genes (415):
ACVR1, ACVR1B, ACVR2A, ACVR2B, ADAM10, AFDN, ALDH1A2, ALG13, ALG5, AMN, AMOT, ANKRD11, APC, APH1A, ARC, ARF4, ARID1A, ARL13B, ARNT, ATAD3A, ATMIN, ATRX, AXIN1, AXIN2, B9D1,
BARD1, BCOR, BICC1, BICRAL, BMP2, BMP4, BMP5, BMP7, BMP8B, BMPR1A, BMPR2, BPTF, BRCA1, BRCA2, C2CD3, CC2D2A, CCDC160, CCDC40, CCNF, CDH2, CDH5, CDX2, CEP41, CFC1, CHD7,
CHD8, CHMP5, CHRD, CHUK, CIMAP3, CITED2, CNBP, CNOT9, COL2A1, COMMD1, COPS2, COPS3, COPS5, CRB2, CRIPTO, CSK, CSNK2A1, CTNNB1, CTNNBIP1, CUBN, CUL1, CUL3, CUL4B, CYP26A1, CYP26B1,
DAB2, DACT1, DAD1, DAG1, DAND5, DAP3, DAXX, DCTN1, DDX11, DHX9, DISP1, DKK1, DLG3, DLL1, DLL3, DNAH11, DNM1L, DNMT1, DPH1, DPH3, DRAP1, DSP, DYNC2H1, DYNC2LI1, E4F1,
ECSIT, EFNB2, EIF4G2, ELF5, ELP1, EN1, ENPP2, EOMES, EP300, EPB41L5, EPHA2, EXOC4, EXT1, EXT2, EZH2, FERMT2, FGF8, FGFR1, FGFR2, FKBP8, FKTN, FLCN, FLRT3, FLT1, FN1,
FNTB, FOLR1, FOXA2, FOXB1, FOXD3, FOXF1, FOXH1, FOXJ1, FRS2, FURIN, FUZ, G3BP1, G6PD, GAS1, GATA4, GATA6, GATAD2A, GCLC, GDF1, GDF11, GDF3, GLI2, GLI3, GLMN, GNPNAT1,
GPR161, GPX4, GRB2, GREM1, GRHL3, HAND1, HAND2, HAS2, HDAC3, HEMK2, HES7, HGS, HHEX, HIF1A, HIRA, HNF1B, HNF4A, HNRNPC, HNRNPU, HSBP1, HSP90B1, HTT, HUS1, HUWE1, IFT122,
IFT172, IFT38, IFT54, IFT57, IFT88, ILK, INTU, INVS, IPMK, ISL1, ITGA5, ITGB1, JAG2, KAT2A, KAT7, KDM1A, KDM5C, KDM6A, KDM8, KIAA0586, KIF3A, KIF3B, KIF5B, KMT2A, KMT2B,
KRIT1, LAMA1, LAMB1, LDB1, LEFTY2, LFNG, LHX1, LIAS, LMO2, LMX1B, LRP4, LRP6, MACF1, MAP4K4, MAPK1, MAX, MBD4, MBTPS1, MDFI, MDM2, MECOM, MED12, MEGF8, MESD, MESP1,
MESP2, METAP2, MGAT1, MGRN1, MIB1, MIXL1, MKS1, MLLT3, MPI, MSGN1, MTHFD1L, MTOR, MYC, MYCN, MYH9, MYL1, NCKAP1, NCSTN, NDUFA13, NF2, NFE2L1, NKX3-2, NODAL, NOG, NONO,
NOTCH1, NOTO, NPHP3, NR4A3, NR5A2, NR6A1, NSD1, NUMB, NUP133, NUP98, OPA1, OTUD5, OTX2, OVOL2, PALB2, PAX2, PAX3, PAXIP1, PBX1, PCSK6, PDGFRA, PDPK1, PELO, PIGN, PIK3C3,
PISD, PITX2, PKD1L1, PKD2, PKNOX1, PLPP3, PNN, PNPLA6, POFUT2, POGLUT1, POLG2, PPP1R8, PPP2CA, PPRC1, PRICKLE1, PRKAR1A, PRKCI, PROCR, PSEN1, PSMD4, PTEN, PTK2, PTK7, PTPN11, PTPN12,
PTPRB, QKI, RAB7A, RAC1, RAD50, RAD51, RAD51D, RANGAP1, RAPGEF2, RASA1, RBBP7, RBL2, RBM3, RDH10, RECK, REV3L, RFX3, RIPPLY2, RNASEH2B, RNF111, RNF2, ROR2, RPGRIP1L, RPS6KA6, RRN3,
RSPO2, RTEL1, RTTN, SALL4, SBDS, SCRIB, SERPINB5, SETD1A, SETD2, SFN, SHH, SIX3, SKI, SLC31A1, SLC34A2, SMAD1, SMAD2, SMAD4, SMAD5, SMARCC1, SMG1, SMO, SNAI1, SOX17, SOX2,
SP2, SP8, SPINT2, SRD5A3, SRF, SS18, SSBP3, STAT3, STIL, STK11, STRAP, SUFU, SUZ12, SYF2, TAL1, TBX3, TBX6, TBXT, TCF15, TCF7L1, TCOF1, TCTN1, TCTN2, TDG, TENM4,
TERC, TFAP2A, TFAP2C, TJP2, TLN1, TLX2, TMED2, TMEM67, TP63, TPT1, TRIM28, TRIM33, TSG101, TSIX, TTBK2, TXNRD1, UBR5, UGCG, UGDH, UHRF1, USP8, USP9X, VANGL2, VCL, VPS26A,
VPS41, WASL, WDR35, WLS, WNT3, WNT3A, WNT5A, XRCC1, XRCC2, YAP1, ZBTB17, ZEB2, ZFAT, ZFR, ZIC3

Gene list: abnormal developmental patterning
abnormal systematic arrangement of the developing body along an axis (Mammalian Phenotype Ontology, MP_0002084)
Link: http://www.informatics.jax.org/searches/Phat.cgi?id=MP:0002084
